Organism: Homo sapiens
Source: Probes & Drugs

Targets (19):
- AURKB (aurora kinase B): biochemical pActivity 5.78
- DDR1 (discoidin domain receptor tyrosine kinase 1): biochemical pActivity 7.25
- DDR2 (discoidin domain receptor tyrosine kinase 2): biochemical pActivity 4.89
- EIF2AK1 (eukaryotic translation initiation factor 2 alpha kinase 1): biochemical pActivity 6.77
- FGFR1 (fibroblast growth factor receptor 1): biochemical pActivity 8.7
- MAP3K11 (mitogen-activated protein kinase kinase kinase 11): biochemical pActivity 4.58
- MAP3K20 (mitogen-activated protein kinase kinase kinase 20): biochemical pActivity 5.02
- MAP4K1 (mitogen-activated protein kinase kinase kinase kinase 1): biochemical pActivity 6.45
- MAP4K2 (mitogen-activated protein kinase kinase kinase kinase 2): biochemical pActivity 6.96
- MAP4K3 (mitogen-activated protein kinase kinase kinase kinase 3): biochemical pActivity 7.31
- MAP4K5 (mitogen-activated protein kinase kinase kinase kinase 5): biochemical pActivity 8.22
- MARK2 (microtubule affinity regulating kinase 2): biochemical pActivity 5.3
- MARK3 (microtubule affinity regulating kinase 3): biochemical pActivity 5.04
- NTRK1 (neurotrophic receptor tyrosine kinase 1): biochemical pActivity 5.65
- PDGFRB (platelet derived growth factor receptor beta): biochemical pActivity 6.54
- RET (ret proto-oncogene): biochemical pActivity 7.54
- STK26 (serine/threonine kinase 26): biochemical pActivity 5.3
- TNIK (TRAF2 and NCK interacting kinase): biochemical pActivity 5.86
- TNK2 (tyrosine kinase non receptor 2): biochemical pActivity 6.83

Compound: AZD-4547
